Organism: Candida albicans SC5314
Source: Gene Ontology annotations
Aspect: biological process
Evidence codes: IBA biological aspect of ancestor

Genes annotated directly (1):
- CAALFM_C204730WA (uncharacterized protein): involved in, IBA

Further genes annotated to more specific terms (2):
CAALFM_CR04020CA, TUB2

GO term: spindle pole body duplication
Construction of a new spindle pole body.
Identifier: GO:0030474
Synonyms: spindle pole body assembly; spindle pole body biogenesis; spindle pole body biosynthesis; spindle pole body duplication associated with nuclear envelope; spindle pole body duplication in cytoplasm; spindle pole body formation
Parent terms: is a cellular component assembly; is a spindle pole body organization
Child terms with annotated genes: mitotic spindle pole body duplication (2)
